Organism: Homo sapiens
Source: Probes & Drugs

Targets (7):
- CYP3A4 (cytochrome P450 family 3 subfamily A member 4): biochemical pActivity 4.52
- IRAK4 (interleukin 1 receptor associated kinase 4): biochemical pActivity 7.23
- KCNH2 (potassium voltage-gated channel subfamily H member 2): biochemical pActivity 4.68
- MAP4K1 (mitogen-activated protein kinase kinase kinase kinase 1): biochemical pActivity 8.12; cellular pActivity 7.4
- MAP4K3 (mitogen-activated protein kinase kinase kinase kinase 3): biochemical pActivity 6.84; cellular pActivity 7.38
- MAP4K4 (mitogen-activated protein kinase kinase kinase kinase 4): cellular pActivity 6.56
- MAP4K5 (mitogen-activated protein kinase kinase kinase kinase 5): cellular pActivity 6.63

Compound: HPK1-IN-7
